chr8 144394149 144462539
Homo sapiens, miEAA, miRBase Cluster precursor

microRNAs (5):
hsa-mir-939 hsa-mir-10400 hsa-mir-6849 hsa-mir-6893 hsa-mir-1234
